SIN3A PFSK-1 hg19
Homo sapiens, Enrichr library ENCODE TF ChIP-seq 2015

Set type: target genes near binding peaks of a transcription factor in ChIP experiments
Resource: http://genome.ucsc.edu/ENCODE/downloads.html

Genes (1632):
AAGAB, AANAT, AARS1, AATF, ABCA1, ABCF2, ABHD12, ABL1, ABT1, ABTB2, ACAA2, ACBD3, ACBD6, ACOX1, ACOX3, ACTR2, ACTR3, ACTR6, ADAR, ADGRF3, ADPGK, ADPRM, ADRM1, AFG2A, AGFG2,
AGPAT5, AHI1, AHI1-DT, AIMP2, AIRIM, AKAP1, AKIRIN2, ALAD, ALG3, ALG8, ALMS1, AMDHD2, AMOTL1, ANAPC10, ANAPC13, ANAPC15, ANAPC2, ANAPC4, ANGEL1, ANKFY1, ANKRA2, ANKRD12, ANKRD37, ANKRD40, ANKRD46,
ANKZF1, ANXA2, AP4E1, AP4M1, AP5Z1, APOLD1, ARB2A, AREL1, ARF3, ARFGAP1, ARFIP2, ARFRP1, ARHGAP1, ARHGDIA, ARHGEF18, ARK2N, ARL16, ARL6IP1, ARL6IP5, ARL8B, ARMC1, ARMC10, ARPC5L, ARV1, ASB16-AS1,
ASB3, ASH2L, ASL, ASPSCR1, ATAD2, ATAD3B, ATAD5, ATF6, ATG9A, ATP5F1E, ATP5MC1, ATP5MK, ATP6V0A2, ATP6V0D1, ATP6V0E1, ATP6V1B2, ATPSCKMT, ATR, ATRN, ATXN1L, AURKAIP1, AZIN1, B3GALT4, B3GAT3, BAG4,
BBS1, BBS12, BCKDHA, BCL9, BCLAF1, BDP1, BET1, BFAR, BICDL1, BIRC2, BKGD, BLCAP, BLOC1S1, BLOC1S1-RDH5, BLOC1S6, BLZF1, BMF, BMS1P4, BNIP3L, BOD1L1, BORCS5, BORCS6, BPNT1, BRCA1, BRCA2,
BRD9, BRMS1, BSDC1, BUB1, BUB1B, BUD23, C12orf57, C16orf46, C18ORF21, C19orf47, C19orf53, C1orf159, C1orf52, C1QBP, C20orf96, C21orf58, C22orf23, C2CD2L, C2CD3, C6orf120, C6orf52, C8orf76, C8orf82, C9orf78, CAD,
CALCOCO1, CALR, CAP2, CAPRIN1, CARHSP1, CARS1, CASC3, CASP8AP2, CC2D2A, CCAR2, CCDC121, CCDC13, CCDC138, CCDC148, CCDC15, CCDC18, CCDC191, CCDC34, CCDC47, CCDC50, CCDC57, CCDC9, CCNA2, CCND1, CCND2,
CCND3, CCNDBP1, CCP110, CCT7, CCT8, CD2BP2, CD46, CD55, CD63, CD68, CDADC1, CDC20, CDC20B, CDC25C, CDC26, CDC37, CDC6, CDC73, CDCA5, CDK1, CDK11A, CDK11B, CDK12, CDK4, CDK5RAP1,
CDK7, CDKN2B, CDKN2C, CDT1, CEBPZ, CECR3, CELF1, CENPE, CENPF, CENPH, CENPU, CENPW, CEP164, CEP43, CEP55, CEP89, CFAP144, CFAP184, CFAP210, CFAP298, CFAP410, CFAP57, CFAP65, CFAP69, CGGBP1,
CHD2, CHERP, CHMP1B, CHTF8, CIAO1, CIAPIN1, CILK1, CLCC1, CLIC4, CLK1, CLK2, CLNS1A, CNDP2, CNKSR3, CNNM2, CNOT7, CNPPD1, CNST, CNTNAP1, CNTNAP5, COA6, COASY, COG7, COMMD9, COPS4,
COQ4, COQ9, COX10, COX11, COX7A2, COX7B, COXFA4, CPEB4, CPLANE2, CPNE1, CPSF1, CRCP, CREB3L1, CREBL2, CRIPT, CRLS1, CROCC, CSNK1G1, CSTF3, CSTPP1, CTU1, CTU2, CUL9, CWC15, CYB561A3,
CYB5R4, CYLD, DBF4B, DBI, DBR1, DCAF10, DCAF16, DCAF5, DCAF6, DCDC1, DCPH1, DCTN2, DCTN6, DCUN1D5, DDB1, DDIAS, DDR2, DDX10, DDX18, DDX21, DDX47, DDX49, DDX51, DDX54, DDX55,
DEDD2, DENND4B, DENND5A, DENR, DEPTOR, DERL3, DFFA, DGLUCY, DGUOK, DHRS1, DHRS13, DHX37, DHX40, DHX8, DIDO1, DLGAP5, DNAH6, DNAH7, DNAI4, DNAJA1, DNAJB1, DNAJB4, DNAJC1, DNAJC14, DNAJC24,
DNAJC27, DNAJC27-AS1, DNTTIP1, DNTTIP2, DOP1A, DPCD, DPH2, DPM3, DPP3, DPY19L4, DR1, DRC2, DRC3, DRG2, DSTYK, DTL, DVL2, DXO, DYNC2H1, DYNC2I1, DYNLRB2, DYNLT1, E2F1, E2F3, E2F6,
E2F8, EAPP, EBF2, ECD, EDC3, EDC4, EDEM2, EFL1, EFTUD2, EIF1AD, EIF2B1, EIF3I, EIF3J, EIF4A1, EIF5A, EIF5B, EIF6, EIPR1, ELAC1, ELAC2, ELK3, ELOVL1, ELOVL6, EMC3, EMC4,
EME1, EMG1, EMILIN1, EMP1, ENAH, ENDOV, ENOPH1, ENY2, EOLA1, EPB41L2, EPCIP-AS1, ERBIN, ERCC6L2, ERF, ERGIC1, ERGIC2, ERI1, ERLEC1, ERLIN1, ERLIN2, ERRFI1, ERVFRD-1, ESCO2, ESF1, ETFRF1,
ETHE1, EXO1, EXOC1, EXOSC1, EXOSC3, EXOSC4, EXOSC5, EXT1, FAAP100, FAHD1, FAM114A2, FAM161A, FAM204A, FAM229B, FAM3C, FAM86C1P, FAM86FP, FAM8A1, FANCD2, FANCE, FANCI, FARSA, FARSB, FASN, FASTKD1,
FASTKD4, FBN1, FBXL13, FBXL20, FBXL8, FBXO22, FBXO30, FBXO31, FBXO32, FBXO48, FBXW8, FBXW9, FCF1, FDX2, FERRY3, FKBP1A, FKBP1A-SDCBP2, FKBP1B, FLAD1, FLJ40852, FLJ45983, FLVCR1-DT, FN3KRP, FNBP1, FOSB,
FOXJ1, FOXN2, FRAT1, FRG1, FSAF1, FTO, FUS, FUZ, G3BP1, G3BP2, GABARAP, GABPB1-IT1, GALE, GALK2, GANAB, GAS5, GATA3, GATB, GATC, GBA1, GEMIN7, GFM2, GFUS, GGCX, GID4,
GINS2, GINS4, GLI4, GLMP, GLOD4, GLT8D1, GMPPA, GNL2, GNL3, GNPAT, GNPTG, GNS, GOLGA1, GOLGA7, GOLM2, GOLT1B, GON4L, GON7, GOT2, GPALPP1, GPAM, GPATCH3, GPATCH4, GPCPD1, GPR3,
GPRC5A, GRB2, GRN, GSTCD, GTF2B, GTF2E2, GTF2H1, GTF2H3, GTPBP10, GTPBP4, GTSE1, H2AC15, H2AC20, H2AX, H2BC7, H3C4, H4C11, H4C12, H4C3, H4C5, H4C8, HACE1, HAGH, HARS1, HARS2,
HBEGF, HCFC2, HEATR1, HEATR5B, HECTD3, HELLS, HELQ, HELZ, HERC1, HERC5, HERPUD2, HES1, HEXA-AS1, HEY2, HGS, HIBADH, HINFP, HINT3, HIVEP3, HJURP, HM13, HMGCL, HMGN4, HMGXB3, HNRNPA2B1,
HNRNPH3, HNRNPK, HNRNPUL1, HPD, HROB, HSP90B1, HSPA4, HSPBAP1, HSPH1, ICE2, ID1, ID2, IDE, IDI1, IFI16, IFI35, IFITM2, IFITM3, IFT140, IFT172, IFT38, IFT43, IFT46, IFT56, IK,
IKZF5, ILF3, IMMT, IMP4, ING4, INKA2, INO80B, INO80B-WBP1, INPP5K, INTS12, INTS4, INTS5, INTS7, INTS9, INTU, IPO4, IQCE, IQCH, IQGAP3, IRAK4, IRF2BPL, IRGQ, ITPKC, ITPR1, JADE1,
JUNB, KARS1, KBTBD6, KCTD3, KCTD5, KDELR2, KDM1A, KDM2B, KDM4D, KHDC4, KHDRBS3, KIAA0753, KIAA0825, KICS2, KIDINS220, KIF11, KIF14, KIF18A, KIF24, KIF2C, KIF4A, KIFBP, KLC1, KLF12, KLF4,
KLHL12, KLHL20, KLHL24, KLHL7, KMT5A, KNTC1, KPNA2, KPNB1, KRABD5, KTI12, KXD1, LACTB2, LAMP1, LAMTOR1, LAMTOR2, LARS2, LDLR, LEMD3, LEO1, LHFPL5, LIG3, LIN7C, LINC00921, LLPH, LMBRD2,
LMNA, LMNB1, LMTK2, LNP1, LOC100128164, LOC100128881, LOC100129046, LOC100129518, LOC100130950, LOC100131564, LOC100133315, LOC100286844, LOC100289178, LOC100289495, LOC100294362, LOC100306951, LOC100379224, LOC100499227, LOC100505549, LOC100505648, LOC100505783, LOC100506305, LOC100506713, LOC100506844, LOC100507217,
LOC100507246, LOC100507250, LOC100507266, LOC100507300, LOC100507462, LOC100507557, LOC100507564, LOC100628307, LOC219347, LOC253039, LOC254128, LOC283922, LOC388796, LOC401588, LOC401980, LOC440288, LOC441666, LOC642852, LOC647979, LOC652276, LOC728323, LOC729156, LOC92249, LOH12CR2, LPIN1,
LRATD2, LRIG3, LRR1, LRRC27, LRRC40, LRRC41, LRRC47, LRRC49, LRRIQ1, LRRTM4, LRSAM1, LSG1, LSM7, LTAP1, LTN1, LYAR, LYSMD1, LZTFL1, MACROD1, MAD1L1, MAD2L1, MAF, MAGI2, MAGOH, MAK16,
MALSU1, MAML3, MAN1A2, MAN2A1, MAN2C1, MAP1LC3B, MAP2K1, MAP3K11, MAP3K7, MARCHF7, MARCHF8, MARCKS, MARF1, MBD2, MBTPS1, MCAT, MCM10, MCM2, MCM5, MCM7, MCPH1, MCRIP2, MDC1, MDH2, MDN1,
MEA1, MED1, MED10, MED20, MED23, MED25, MED28, MEF2D, MERTK, METAP1D, METAP2, METTL15, METTL16, METTL26, METTL2A, MFAP1, MFAP3, MFSD1, MFSD2A, MGST3, MIER1, MIGA1, MIPEP, MIR100HG, MIR1208,
MIR1292, MIR1538, MIR1539, MIR1915HG, MIR3175, MIR3193, MIR3610, MIR3652, MIR3655, MIR3939, MIR4279, MIR4453HG, MIR4674, MIR4741, MIR484, MITD1, MMS22L, MMUT, MNS1, MOB1B, MOB3A, MOGS, MOK, MORN2, MPC1,
MPHOSPH10, MRM1, MRM2, MRM3, MRPL15, MRPL2, MRPL24, MRPL27, MRPL30, MRPL35, MRPL43, MRPL46, MRPL51, MRPS10, MRPS11, MRPS16, MRPS17, MRPS18A, MRPS18C, MRPS2, MRPS21, MRPS34, MRPS35, MRPS7, MTCH1,
MTF2, MTFR2, MTIF2, MTRF1L, MXD1, MXD3, MXI1, MYBL1, MYCBP, MYCBP2, MYG1, MYL6B, MYLIP, MYO19, MZF1, NAA15, NAA20, NAF1, NAGPA, NAP1L1, NAPA, NARS1, NAT9, NBAS, NBPF1,
NCAPD2, NCAPG, NCAPH2, NCKAP5, NCKAP5L, NCOA3, NCOA4, NCSTN, NDE1, NDEL1, NDRG1, NDUFA10, NDUFA11, NDUFA13, NDUFA2, NDUFA5, NDUFA7, NDUFAF1, NDUFAF4, NDUFAF5, NDUFAF7, NDUFV3, NEAT1, NEK10, NEK7,
NEMP1, NEURL2, NFAT5, NFKBIB, NHSL1, NHSL1-AS1, NIF3L1, NIT1, NKAPP1, NKTR, NLE1, NME1, NME1-NME2, NME7, NOC2L, NOC3L, NOC4L, NOCT, NOL10, NOL12, NOL6, NOL7, NOLC1, NOM1, NOP10,
NOP14, NOP16, NOP2, NOP9, NOPCHAP1, NOSIP, NOTCH2NLA, NPM3, NR1D1, NR2C1, NR6A1, NRAS, NSA2, NSL1, NSMCE2, NSRP1, NSUN6, NTHL1, NUDCD3, NUDT1, NUDT15, NUDT5, NUDT6, NUF2, NUFIP1,
NUFIP2, NUP107, NUP160, NUP214, NUP54, NUP62, NUP88, NUSAP1, OGDH, OGG1, OGT, ORC1, ORC3, ORMDL3, OSBPL7, OSBPL8, OSER1, OSGIN1, OSR2, OXSR1, PACRGL, PAFAH2, PAICS, PAIP2, PAK4,
PANX1, PAPOLG, PARP16, PARPBP, PAXBP1-AS1, PBK, PCDH18, PCDH9, PCED1A, PCLAF, PCM1, PCMTD1, PCNA-AS1, PCSK4, PDCD11, PDCD4, PDE7B, PDP1, PDSS1, PEBP1, PELP1, PER1, PEX10, PEX12, PEX19,
PFAS, PFDN2, PFN1, PGS1, PHB1, PHB2, PHF13, PHLDA1, PHLDA2, PIAS3, PIF1, PIGG, PIGL, PIH1D1, PIK3C3, PIK3R4, PITHD1, PJA1, PKM, PLD3, PLD6, PLEKHM3, PLK1, PLK3, PLRG1,
PMM2, PMS2, PNKP, PNO1, PNPLA7, PNPT1, POFUT2, POGZ, POLA2, POLB, POLD3, POLE, POLK, POLL, POLQ, POLR1C, POLR1E, POLR1H, POLR2F, POLR2K, POLR2L, POLR2M, POLR3A, POLR3C, POP4,
POR, PPCDC, PPIH, PPIL4, PPP1R12B, PPP1R15B, PPP1R42, PPP1R8, PPP2CB, PPP2R3B, PPP3CB, PPP4R3B, PRADC1, PRCC, PRECSIT, PRIM2, PRKAB2, PRKRIP1, PRMT7, PRMT9, PRPF19, PRPF3, PRPF4, PRPF6, PRPSAP2,
PRR34, PRRC2C, PSENEN, PSMA5, PSMB6, PSMC3IP, PSMC4, PSMD11, PSMD13, PSMD3, PSMD4, PSMD5, PSMD9, PSME3, PSMG1, PSMG4, PTDSS2, PTPN1, PTPN23, PTPN9, PUF60, PUM3, PURA, PUS1, PWP1,
PXMP4, QTRT1, RAB11A, RAB22A, RAB30, RAB33B, RAB39A, RABL2A, RABL2B, RACGAP1, RAD18, RAD21, RAD23A, RAD51, RAD51AP1, RAD51D, RAD54B, RAD9A, RADX, RAP2B, RARS2, RBBP8, RBBP9, RBKS, RBL1,
RBM12, RBM18, RBM19, RBM28, RBM34, RBM39, RBM45, RBSN, RC3H2, RCC2, RCCD1, RCE1, RER1, REXO2, RFC1, RFC2, RFC3, RFC5, RFX1, RGL2, RGS2, RHOB, RING1, RIOK1, RIPK2,
RIT1, RLF, RMC1, RMDN3, RMI1, RMI2, RMND1, RNASEH1-DT, RND3, RNF11, RNF166, RNF25, RNF38, RNF4, RNPC3, ROPN1L, RPAIN, RPAP3, RPF2, RPGR, RPGRIP1L, RPIA, RPL10A, RPL12, RPL13A,
RPL13AP5, RPL22L1, RPL23, RPL23AP7, RPL24, RPL26, RPL27, RPL30, RPL37, RPL38, RPL41, RPL5, RPL7L1, RPL8, RPLP1, RPLP2, RPP38, RPRD1A, RPS11, RPS15, RPS16, RPS2, RPS20, RPS27, RPS28,
RPS3, RPS5, RPS6, RPS6KB2, RPS6KC1, RPS7, RPS8, RPTOR, RPUSD2, RPUSD4, RRM1, RRN3, RRP1, RRP15, RRP8, RRP9, RRS1, RSAD1, RSL1D1, RSPH1, RTF2, RUNDC3A, RUVBL1, RUVBL2, RWDD1,
RWDD2B, RWDD4, SAAL1, SACK1D, SAMM50, SAMTOR, SAP30, SAR1A, SAR1B, SART1, SAT2, SAXO2, SCAMP2, SCAMP3, SCARNA2, SCFD2, SCNM1, SCO1, SDAD1, SDE2, SDHC, SDHD, SDSL, SEC11A, SEC13,
SEC14L1, SEC22B, SEC23IP, SEC62, SELENOS, SEPTIN7, SERINC1, SERTAD1, SESN1, SETD6, SEZ6, SF3A1, SF3B5, SF3B6, SFT2D1, SFT2D2, SFXN2, SGO1, SGO2, SH3TC1, SHC3, SHCBP1, SHQ1, SINHCAF, SIPA1L3,
SIRAL1, SIRT2, SKIC8, SKIDA1, SKP2, SLC12A2-DT, SLC15A4, SLC25A11, SLC25A13, SLC25A16, SLC25A36, SLC25A4, SLC25A51, SLC26A2, SLC30A5, SLC30A6, SLC30A7, SLC35F5, SLC37A3, SLC38A7, SLC39A11, SLC52A2, SLC6A15, SLC7A11, SLC7A6OS,
SLF1, SMAD5, SMAD6, SMAP2, SMC4, SMG5, SMIM26, SMYD5, SNHG1, SNHG20, SNHG29, SNIP1, SNRNP200, SNRPB2, SNRPF, SNTB2, SNX1, SNX19, SNX5, SNX8, SOCS4, SOD1, SORBS1, SOX2, SOX4,
SPA17, SPAG16, SPAG7, SPC25, SPEF1, SPEF2, SPHK2, SPNS1, SPOUT1, SPP1, SPPL2B, SPRYD4, SPTY2D1, SQLE, SRD5A1, SRFBP1, SRSF11, SRSF4, SSBP1, SSNA1, SSR1, SSU72, SSX2IP, STAG3L4, STAT2,
STIL, STK17A, STK36, STMN3, STOML1, STRADA, STRIP1, STX16, STX16-NPEPL1, STX18, STXBP4, STYXL1, SUB1, SUGT1, SUMF2, SUPT5H, SUPV3L1, SURF6, SVOP, SYCE2, SYF2, SYNRG, SZRD1, TAB3, TACC3,
TAF11, TAF12, TAF13, TAF1D, TAF2, TAF4B, TAF5, TAOK3, TATDN3, TBC1D13, TBC1D15, TBC1D19, TBCB, TBCC, TBCE, TBCEL, TCEA1, TCHP, TCP11L2, TCTN1, TEAD1, TEFM, TEPSIN, TERF1, TERF2IP,
TET1, TFAM, TFAP4, TFB2M, TFIP11, TFPT, TFRC, TGFBR2, TGS1, THADA, THAP7, THOC5, TIMM10, TIMM10B, TIMM13, TIMM17A, TIMM22, TIMM29, TIMM8B, TK1, TKFC, TLE3, TLE4, TLE6, TM2D3,
TM9SF2, TMA16, TMCO1, TMED5, TMEM120A, TMEM126A, TMEM129, TMEM14B, TMEM14C, TMEM150A, TMEM167B, TMEM175, TMEM18, TMEM186, TMEM209, TMEM214, TMEM222, TMEM230, TMEM234, TMEM267, TMEM67, TMEM68, TMEM69, TMPO, TNFAIP1,
TNFRSF10D, TNPO1, TNPO3, TOGARAM1, TOMM20, TOMM22, TOR1A, TPD52L2, TPH2, TPP1, TPRKB, TRAF4, TRAFD1, TRAIP, TRAPPC11, TRAPPC2B, TRAPPC4, TRAPPC6B, TRAPPC8, TRIAP1, TRIB1, TRIM11, TRIM24, TRIM37, TRIM52,
TRIP13, TRIP4, TRMT13, TRMT6, TRUB2, TSC1, TSC2, TSC22D2, TSC22D4, TSG101, TSN, TSNAX, TSNAX-DISC1, TSPAN19, TSPAN4, TSR3, TTC17, TTC32, TTC9C, TTF1, TTF2, TTI2, TTLL13, TUBA1A, TUBA1C,
TUBB2A, TUBE1, TUBGCP5, TWNK, TXNDC17, TXNIP, TXNL1, UBA2, UBA52, UBA6, UBA6-DT, UBALD1, UBE2F, UBE2F-SCLY, UBE2G2, UBE2K, UBE2T, UBE2V2, UBE3D, UBFD1, UBL5, UBR1, UBR7, UCHL5, UEVLD,
UGGT1, UHRF2, ULK4, UNC45A, UQCC3, UQCRC2, URB1, URB2, URM1, UROD, USE1, USP14, USP2, USP3, USP32, USP36, USP39, USPL1, UTP15, UTP20, UTP23, UTP3, UTP4, VAC14, VASP,
VCAN, VPS13B, VPS16, VPS18, VPS25, VPS26C, VPS28, VPS33A, VPS37C, VPS41, VPS50, VPS51, VPS53, VPS72, VTA1, VTRNA1-1, VWA5A, WASHC2A, WASHC2C, WASHC5, WBP2, WDFY1, WDHD1, WDR19, WDR27,
WDR31, WDR4, WDR43, WDR45B, WDR48, WDR55, WDR70, WDR73, WFDC3, WIPI2, WRAP53, WT1-AS, XPO5, XRN2, YAP1, YIPF1, YIPF2, YIPF3, YIPF4, YKT6, YME1L1, YOD1, YRDC, YWHAE, ZBTB40,
ZBTB43, ZBTB49, ZBTB8B, ZC3H3, ZC3HAV1, ZCCHC8, ZFC3H1, ZFPL1, ZMIZ1, ZMYM1, ZNF121, ZNF195, ZNF229, ZNF230, ZNF234, ZNF235, ZNF292, ZNF3, ZNF304, ZNF317, ZNF322, ZNF34, ZNF350, ZNF367, ZNF43,
ZNF436-AS1, ZNF451, ZNF473, ZNF486, ZNF513, ZNF530, ZNF543, ZNF547, ZNF581, ZNF593, ZNF594, ZNF627, ZNF669, ZNF674, ZNF696, ZNF707, ZNF766, ZNF771, ZNF778, ZNF805, ZNF84, ZNF843, ZNF90, ZNF92, ZNHIT1,
ZNHIT2, ZPR1, ZSCAN21, ZSCAN9, ZSWIM6, ZZEF1, ZZZ3
